Organism: Homo sapiens
Source: SignatureDB (Staudt laboratory)

Genes (8):
ACACA, DHCR24, DHCR7, FADS1, HMGCR, HMGCS1, MSMO1, SCD

Gene list: LIPID ENZYME NODE3152
